GO term: meiosis I sister chromatid cohesion
Species: Canis lupus familiaris
Database: Gene Ontology annotations
Description: The cell cycle process in which sister chromatids of a replicated chromosome are joined along the entire length of the chromosome during meiosis I.
Identifier: GO:0010789
Synonyms: meiotic sister chromatid cohesion involved in meiosis I
Parent terms: is a meiotic sister chromatid cohesion
Aspect: biological process
Evidence codes: IBA biological aspect of ancestor; IEA electronic annotation

Genes annotated directly (1):
- MEIKIN (meiotic kinetochore factor): involved in, IBA; IEA
